# increased stomach tumor incidence

Organism: Mus musculus (genes given as human orthologs)
Source: Harmonizome dataset MPO Gene-Phenotype Associations
Set type: phenotype
Association: gene-phenotype associations from phenotyping studies of knockout mice
Measurement: association by various assays depending on phenotype

greater than the expected number of neoplasms in the gastric tissue usually in the form of a distinct mass, in a specific population in a given time period (Mammalian Phenotype Ontology, MP_0010301)

Genes (15):
A4GNT, APC, GAST, LZTS1, MEN1, NFE2L2, NUDT1, PAX6, PTEN, SIRT2, SMAD4, TES, TFF1, TGFB1, TPX2

Link: http://www.informatics.jax.org/searches/Phat.cgi?id=MP:0010301
